GO term: biosynthetic process of antibacterial peptides active against Gram-negative bacteria
Species: Macaca mulatta
Database: Gene Ontology annotations
Description: The chemical reactions and pathways resulting in the formation of an antibacterial peptide with activity against Gram-negative bacteria.
Identifier: GO:0002812
Parent terms: is a antibacterial peptide biosynthetic process; part of defense response to Gram-negative bacterium
Aspect: biological process
Evidence codes: IEA electronic annotation

Genes annotated directly (1):
- ELANE (elastase, neutrophil expressed): involved in, IEA
